Organism: Homo sapiens
Source: DisGeNET, all sources
Class: Disease or Syndrome

Score 0.3 or more (26):
WDR11 ANOS1 PROKR2 FGFR1 CHD7 PROK2 FGF8 SOX10 KISS1R TACR3 SEMA3A NSMF CCDC141 HESX1 FEZF1 DCC DUSP6 OTX2 SOX2 SOX3 FGF17 HS6ST1 ARNT2 FLRT3 IL17RD
SPRY4

Score 0.1 to 0.3 (7):
GNRHR, GNRH1, CSHL1, NR5A1, GHRH, KISS1, SERPINA4

Score below 0.1, mostly text-mined (53):
STS, NR0B1, FN1, PRKAR2A, ADRA1A, ADRA2B, BRS3, EDNRA, GPR42, IHH, PLXNA1, BRD2, SSTR4, SEMA7A, LPAR2, TUBB3, CXCR6, ACKR3, AMH, ANK1, AXL, CD44, CD55, EMX1, EMX2,
FGF1, GLI3, ANOS2P, LEP, LEPR, NDN, NT5E, NTRK1, PAX2, PCSK1, POMC, PRL, PROP1, RMRP, ROBO1, SHOX, SIX3, SCEL, NRP2, NRP1, NTN1, SEMA3E, TSHZ1, EBF2, RMST,
PALM2AKAP2, LINC01672, RN7SL263P

Disease: Kallmann Syndrome
UMLS: C0162809
